microRNA set: NONHSAG027438
Species: Homo sapiens
Database: miEAA, NPInter mature

microRNAs (1):
- hsa-miR-27b-3p
